Organism: Homo sapiens
Source: Enrichr library Rummagene transcription factors
Set type: gene sets mined from supplementary tables of open-access papers
Resource: https://rummagene.com/

Genes (192):
CCT8, RHOC, RUNX2, GRPEL1, DLG3, GALNT6, UBE2R2, DSC3, CRK, YWHAQ, RBM5, PLAAT3, PTAFR, FBXO27, MAP1LC3B2, DSC2, ATP6V0A1, TGFB1, DOCK1, OLR1, PCOLCE2, USP24, NEDD1, FN1, PTPRC,
P2RY6, DST, RPL8, HNRNPH1, MYOD1, ITGB1, ITCH, CD19, MYLK, CDC16, GTF2F2, MAPK12, FGF1, ERBB2, CYP7B1, COL4A2, YWHAE, CTSK, CHPF2, SSR1, SSU72, CLDN1, IARS1, GRN, POLR2B,
FGFR4, NUP188, IFITM2, CTNND1, ATP13A2, ARHGEF11, RAC1, OAS1, NFKB1, RPL23, CYP2C18, HGF, CYP2C9, EIF5A2, PSMB6, ENTPD6, COX18, KDM4D, EXOSC9, SMARCE1, CYP1A1, IFITM3, SLC6A4, STAT3, LRRC8A,
KDM2B, CXCL2, PRKCB, COL5A2, RPL11, CARM1, COL1A2, MTREX, LCT, RPL9, CLDN2, EXOSC2, ATP5F1C, TUBA1A, EIF3E, CAMK4, MAP1LC3B, RNF2, CALR, DOCK4, NDUFV3, BIRC2, DPH6, MAGOH, ARPC1B,
CFL2, CABLES1, GLS, STIM1, ING5, CHD9, LRP5, OGT, CCN2, MED28, KIF2A, KLC1, CASP8, MED17, CDS1, TCF7L1, FANCD2, ARAP3, RPL34, TRAT1, CYP2C19, CDC23, ARHGEF2, CDK6, EPHB4,
CCNG1, EPHB2, EEF2, PXN, PDGFRB, TFAP2C, KDM4F, SYCE3, CNOT10, XDH, IGF2R, PILRB, CD44, FBXW11, CYTH1, LARS2, CHMP6, RXRG, ARNT2, MYH10, IL4R, POLR2F, SIRT6, CFI, ESRRG,
NF2, SH3GL3, KDM4E, CXCL12, VARS1, PPA2, ROBO2, OGDHL, SMURF1, SYK, PLA2G4A, UFD1, WDR3, DGKE, MRPS10, CHN1, EIF3D, CDK5, COL4A5, CRB3, IL11RA, FGD1, MCRS1, EIF3M, PALS1,
CXCL1, BDNF, MAPK11, CDC7, DSP, JAK1, FZD8, NOP56, GLMN, LYN, CXCL3, EPHB1, CAV1, LAMC3, METAP2, FZD7, B2M

Gene list: PMC6436215-13073 2019 626 MOESM2 ESM.xlsx-PCM-NR1H2 NR1H2
Study: PMC6436215
